UTP:glucose-1-phosphate uridylyltransferase activity
Xenopus tropicalis, Gene Ontology annotations

Catalysis of the reaction: alpha-D-glucose 1-phosphate + UTP = diphosphate + UDP-D-glucose.

Identifier: GO:0003983
Parent terms: is a UTP-monosaccharide-1-phosphate uridylyltransferase activity
Aspect: molecular function
Evidence codes: IBA biological aspect of ancestor; IEA electronic annotation

Genes annotated directly (1):
- ugp2 (UDP-glucose pyrophosphorylase 2): enables, IEA; IBA
